Organism: Homo sapiens
Source: Harmonizome dataset NURSA Protein Complexes
Set type: protein complex
Association: protein-protein complex associations by identification of protein in complex recovered using IP-MS
Measurement: protein complex by immuno-precipitation followed by mass spectrometry

Genes (91):
- HNRNPU (heterogeneous nuclear ribonucleoprotein U)
- VPS72 (vacuolar protein sorting 72 homolog)
- HSPB1 (heat shock protein family B (small) member 1)
- RPS6KA1 (ribosomal protein S6 kinase A1)
- RUVBL1 (RuvB like AAA ATPase 1)
- DNAH12 (dynein axonemal heavy chain 12)
- THSD7B (thrombospondin type 1 domain containing 7B)
- NPM1 (nucleophosmin 1)
- HSPA2 (heat shock protein family A (Hsp70) member 2)
- MFF (mitochondrial fission factor)
- RPL7 (ribosomal protein L7)
- HNRNPK (heterogeneous nuclear ribonucleoprotein K)
- ACTR6 (actin related protein 6)
- RPL8 (ribosomal protein L8)
- PRDX1 (peroxiredoxin 1)
- SEPTIN2 (septin 2)
- UBQLN1 (ubiquilin 1)
- TUBB (tubulin beta class I)
- HSPA6 (heat shock protein family A (Hsp70) member 6)
- KLHL13 (kelch like family member 13)
- SF3B3 (splicing factor 3b subunit 3)
- TOP2B (DNA topoisomerase II beta)
- ALYREF (Aly/REF export factor)
- SRCAP (Snf2 related CREBBP activator protein)
- RPL14 (ribosomal protein L14)
- TPO (thyroid peroxidase)
- MYH15 (myosin heavy chain 15)
- VIM (vimentin)
- BCAS2 (BCAS2 pre-mRNA processing factor)
- INTS1 (integrator complex subunit 1)
- FLACC1 (flagellum associated containing coiled-coil domains 1)
- TUBA1C (tubulin alpha 1c)
- PBXIP1 (PBX homeobox interacting protein 1)
- TUBB2A (tubulin beta 2A class IIa)
- DMAP1 (DNA methyltransferase 1 associated protein 1)
- RPS25 (ribosomal protein S25)
- EEF1A2 (eukaryotic translation elongation factor 1 alpha 2)
- ZNF609 (zinc finger protein 609)
- FLNA (filamin A)
- TOP2A (DNA topoisomerase II alpha)
- TTN (titin)
- RPLP0 (ribosomal protein lateral stalk subunit P0)
- DDX17 (DEAD-box helicase 17)
- NACC1 (nucleus accumbens associated 1)
- HSPA8 (heat shock protein family A (Hsp70) member 8)
- TUBB4B (tubulin beta 4B class IVb)
- RPS8 (ribosomal protein S8)
- PCMT1 (protein-L-isoaspartate (D-aspartate) O-methyltransferase)
- YBX1 (Y-box binding protein 1)
- RPS3 (ribosomal protein S3)
- SLC43A2 (solute carrier family 43 member 2)
- TRMU (tRNA mitochondrial 2-thiouridylase)
- HSPA1B (heat shock protein family A (Hsp70) member 1B)
- MAMLD1 (mastermind like domain containing 1)
- RPS3A (ribosomal protein S3A)
- NFX1 (nuclear transcription factor, X-box binding 1)
- DNM3 (dynamin 3)
- PCBP2 (poly(rC) binding protein 2)
- LMNA (lamin A/C)
- SCAF8 (SR-related CTD associated factor 8)
- HSPA1L (heat shock protein family A (Hsp70) member 1 like)
- TUBA3E (tubulin alpha 3e)
- CRYZL1 (crystallin zeta like 1)
- DDX5 (DEAD-box helicase 5)
- PPP1R21 (protein phosphatase 1 regulatory subunit 21)
- EEF1A1 (eukaryotic translation elongation factor 1 alpha 1)
- GCN1 (GCN1 activator of EIF2AK4)
- LRRC8E (leucine rich repeat containing 8 VRAC subunit E)
- LOC100130232
- TUBB6 (tubulin beta 6 class V)
- DDX39A (DExD-box helicase 39A)
- ZNF610 (zinc finger protein 610)
- RUVBL2 (RuvB like AAA ATPase 2)
- RPS4X (ribosomal protein S4 X-linked)
- ACTL6A (actin like 6A)
- YEATS4 (YEATS domain containing 4)
- TRRAP (transformation/transcription domain associated protein)
- BRD10 (bromodomain containing 10)
- NUMA1 (nuclear mitotic apparatus protein 1)
- RPS6KA2 (ribosomal protein S6 kinase A2)
- YWHAG (tyrosine 3-monooxygenase/tryptophan 5-monooxygenase activation protein gamma)
- EFCAB5 (EF-hand calcium binding domain 5)
- PRKCH (protein kinase C eta)
- DNM2 (dynamin 2)
- DHX15 (DEAH-box helicase 15)
- MAP4K4 (mitogen-activated protein kinase kinase kinase kinase 4)
- DELE1 (DAP3 binding cell death enhancer 1)
- CD2AP (CD2 associated protein)
- RFC1 (replication factor C subunit 1)
- GATD1 (glutamine amidotransferase class 1 domain containing 1)
- SF3B1 (splicing factor 3b subunit 1)

Set: BL8921 (RPS6KA1)
